Organism: Rattus norvegicus
Source: Rat Genome Database disease ontology annotations
Evidence codes: ISO sequence orthology

Genes annotated directly (1):
- Serpina1 (serpin family A member 1): ISO from OMIM; ISO from ClinVar PMID:10194472; ISO from CTD PMID:17559149; 1 more | treatment, ISO PMID:29641323

Disease: alpha 1-antitrypsin deficiency
A plasma protein metabolism disease that has material basis in defective production of the protease inhibitor alpha 1-antitrypsin (A1AT), leading to decreased A1AT activity in the blood and lungs, and deposition of excessive abnormal A1AT protein in liver cells.
Identifier: DOID:13372
Synonyms: A1ATD; AAT deficiency; alpha 1-antitrypsin deficiencies; alpha-1-antitrypsin deficiency, autosomal recessive; alpha-1 protease inhibitor deficiency; Alpha-1 Related Emphysema
Parent terms: is a plasma protein metabolism disease; is a liver disease; is a lung disease; is a Subcutaneous Emphysema
